# abnormal masticatory muscle morphology

Organism: Mus musculus
Source: Mouse Genome Informatics, Mammalian Phenotype annotations of single-gene genotypes

any structural anomaly of any of the muscles responsible for the movement of the jaws during mastication, including the masseter, temporal, and medial and lateral pterygoid muscles

Genes whose perturbation gives this phenotype (2):
- Morc2a (microrchidia 2A): Morc2a<em1(IMPC)Wtsi>/Morc2a<em1(IMPC)Wtsi>
- Gsc (goosecoid homeobox): Gsc<tm1Pgr>/Gsc<tm1Pgr> PMID:7555718

Further genes annotated to more specific terms (7):
- Csf1 (colony stimulating factor 1 (macrophage))
- Dlx5 (distal-less homeobox 5)
- Ednra (endothelin receptor type A)
- Hoxb1 (homeobox B1)
- Ighmbp2 (immunoglobulin mu DNA binding protein 2)
- Pak1ip1 (PAK1 interacting protein 1)
- Tbx1 (T-box 1)

Identifier: MP:0004234
Parent terms: is a abnormal facial muscle morphology
Child terms with annotated genes: abnormal masseter muscle morphology (6); abnormal pterygoid muscle morphology (2); abnormal temporalis muscle morphology (2)
